LINC02355
Homo sapiens, Enrichr library lncHUB lncRNA Co-Expression

Set type: genes whose expression correlates most with the named gene across public RNA-seq samples
Resource: https://amp.pharm.mssm.edu/lnchub/

Genes (100):
AFAP1L2, AK1, ARMCX2, ATOH8, ATP13A4, ATP6V1D, ATP8A1, BEX2, BEX4, C16orf46, C22orf39, CLU, CMTM4, CPQ, CRYBG3, CRYGN, CYRIA, DAPK2, DDX24, DMRTC1, DMRTC1B, DNAJC28, DOCK3, DRC11, ECRG4,
ENTREP1, FAM167A, FBXL17, FOXE1, GABARAPL2, GLCCI1, GRAMD2B, GRID1, HDHD2, HIRA, ID4, IGIP, INPP5J, ISCA2, ISCU, KCNJ16, LCA5, LCN12, LMBRD1, LMO3, LPCAT2, LYRM9, MGAT4C, MTCH1, MUC15,
NDFIP1, NDUFA5, NDUFB2, NKX2-1, NPC2, NR3C2, PAX8, PBXIP1, PDE8B, PEBP1, PHF1, PLPP3, PPP2CB, RAPGEF3, RCBTB1, REEP5, RHBDD2, RIC3, RNF146, RNF180, RTL5, SLC17A5, SLC48A1, SNRPN, SNTA1,
SNURF, SNX1, SNX5, SPRING1, STK33, STX12, SYT14, TG, TMED4, TMEM225B, TMEM245, TMEM9B, TMT1A, TRMT9B, TSHR, TXNL1, UST, VSTM4, WDR86, ZBTB4, ZDHHC15, ZDHHC2, ZNF135, ZNF540, ZSCAN18
